Transcription factor: SF1 (splicing factor 1)
Species: Homo sapiens
Database: TFLink, small-scale evidence

Targets (13):
- AMH (anti-Mullerian hormone): inferred by curator [TRRUST]; PMID 29087512, 9774680, 11097782
- CYP11A1 (cytochrome P450 family 11 subfamily A member 1): inferred by curator [TRRUST]; PMID 29087512, 19477906
- GUCY2C (guanylate cyclase 2C): inferred by curator [TRRUST]; PMID 19001523, 29087512
- HSD3B2 (hydroxy-delta-5-steroid dehydrogenase, 3 beta- and steroid delta-isomerase 2): inferred by curator [TRRUST]; PMID 23874725, 29087512
- LHB (luteinizing hormone subunit beta): inferred by curator [TRRUST]; PMID 19106114, 29087512
- MC2R (melanocortin 2 receptor): inferred by curator [TRRUST]; PMID 29087512, 12530626
- NR0B1 (nuclear receptor subfamily 0 group B member 1): inferred by curator [TRRUST]; PMID 11923472, 9232190, 29087512
- SF3B1 (splicing factor 3b subunit 1): inferred by curator [TRRUST]; PMID 16376933, 29087512
- SOX9 (SRY-box transcription factor 9): inferred by curator [TRRUST]; PMID 29087512, 21412441
- STAR (steroidogenic acute regulatory protein): inferred by curator [TRRUST]; PMID 19001523, 29087512
- SULT2A1 (sulfotransferase family 2A member 1): inferred by curator [TRRUST]; PMID 15878968, 29087512, 15388788
- TCERG1 (transcription elongation regulator 1): inferred by curator [TRRUST]; PMID 11604498, 29087512
- U2AF2 (U2 small nuclear RNA auxiliary factor 2): inferred by curator [TRRUST]; PMID 10606272, 16376933, 29087512
